# hsa-miR-885-5p

Organism: Homo sapiens
Source: ENCORI (starBase), predicted sites supported by Argonaute CLIP-seq

Targets (1004):
A2M, AASDHPPT, ABCA1, ABCE1, ABHD17B, ABHD17C, ABI2, ABRAXAS1, AC015813.2, AC021087.5, AC068547.1, AC073508.2, AC120057.2, ACAP2, ACVR1B, ADAM22, ADAMTS5, ADD1, ADD2, ADIPOR2, AEN, AFF1, AFF4, AGL, AGPAT5,
AHCTF1, AHI1, AHNAK, AHNAK2, AICDA, AIRIM, AL358113.1, AL589666.1, ALCAM, ALMS1, AMMECR1L, AMPH, ANAPC13, ANK2, ANKFY1, ANKRD12, ANKRD17, ANKRD29, ANKRD49, ANKRD50, AP001931.2, AP1AR, AP1G1, AP2M1, APH1A,
APLP2, APP, AQP4, ARF6, ARFGEF2, ARHGAP29, ARHGEF10, ARHGEF2, ARHGEF3, ARID2, ARID4B, ARIH1, ARK2N, ARL5A, ARL6IP6, ARMCX1, ARNT2, ARPC2, ARPP19, ARPP21, ARRDC3, ARRDC4, ASPH, ASXL1, ASXL2,
ATAD2, ATG12, ATL3, ATM, ATMIN, ATP11A, ATP11B, ATP1A1, ATP1B1, ATP2B1, ATP6V0A1, ATP6V0E2, ATP6V1C1, ATP6V1G1, ATXN1, ATXN1L, ATXN3, B3GLCT, BACE1, BACH1, BAP1, BCAP29, BCL2, BET1, BKGD,
BLCAP, BLTP1, BMP2, BMPR2, BNIP2, BRCC3, BRWD1, BTAF1, BTBD1, BTF3L4, BTLA, BTN2A1, BZW1, C11orf98, C2orf69, C5orf24, C8orf33, C9orf40, CABLES1, CACNA2D1, CACNA2D3, CACUL1, CALD1, CALU, CAMK2A,
CAMK2D, CAMK2N1, CAMSAP1, CAMSAP2, CANX, CAPZA1, CAPZA2, CASC3, CASP3, CASP7, CCDC14, CCDC6, CCDC71L, CCDC82, CCDC88A, CCDC91, CCNA2, CCNG2, CCPG1, CCSAP, CCSER2, CD200R1, CD276, CD2AP, CD44,
CD46, CD59, CDC27, CDC50A, CDC73, CDCA8, CDH13, CDH2, CDK14, CDK19, CDK6, CDKL3, CEBPD, CELF1, CEMIP2, CENPK, CEP162, CEP170, CEP68, CERS2, CGGBP1, CHAMP1, CHIC1, CHL1, CKAP4,
CLDN1, CLIP1, CLSTN1, CLTC, CMAS, CMIP, CMTM6, CNBP, CNOT1, CNOT12, CNOT6, CNOT8, CNTF, COA4, COBLL1, COL5A2, COL5A3, COLEC12, COLGALT1, CORO1C, COX5A, CPEB3, CPS1, CPSF6, CPSF7,
CRCP, CREB3L2, CREBBP, CREBZF, CRK, CRNKL1, CRYBG3, CSDE1, CSTF1, CTCF, CTDSPL2, CTNNB1, CTNND1, CUX1, CXADR, CXCL12, CYBRD1, CYSTM1, CYTL1, DAG1, DAZAP2, DBT, DCAF12, DCAF7, DCBLD2,
DCP1A, DCP2, DCTD, DCTN5, DCUN1D1, DCUN1D3, DCUN1D4, DDX3X, DENND4B, DENND4C, DEPDC1, DGKE, DHX15, DIAPH1, DLAT, DLGAP1, DNAJB1, DNAJB14, DNAJB4, DNMBP, DNMT3A, DOCK5, DPY19L1, DR1, DST,
DSTN, DSTYK, DTX4, DUS4L-BCAP29, DUSP18, E2F1, E2F7, ECE1, EEF2, EIF1AX, EIF2A, EIF2AK4, EIF2B4, EIF3A, EIF4B, EIF4G2, ELAPOR2, ELF2, ELK4, EMILIN2, EML4, EP400, EPC2, EPHA3, ERBB3,
ERBIN, ERC1, ERLIN2, ETV3, EYA3, EYA4, EZR, FAM107B, FAM13B, FAM168A, FAM168B, FAM171A1, FAM3C, FAM8A1, FAM91A1, FBN1, FBRS, FBRSL1, FBXL5, FBXO28, FBXO34, FBXO45, FBXW2, FCF1, FEN1,
FGFBP1, FHIP2A, FLRT2, FMC1-LUC7L2, FMNL2, FNTA, FOLH1, FOSL2, FOXD1, FOXF1, FOXJ3, FOXN2, FOXN3, FOXO3, FOXP2, FRYL, FSD1L, FURIN, FZD5, G3BP1, GABARAP, GABRG2, GALNT2, GANAB, GAPVD1,
GASK1B, GATA6, GATAD2B, GATM, GEMIN4, GFPT1, GHITM, GLCE, GLIPR1, GLO1, GLUL, GMCL1, GNAI2, GNAQ, GNAS, GNB4, GNG12, GOLPH3L, GOLT1B, GOPC, GPATCH2L, GPATCH8, GPM6A, GPR107, GPRC5A,
GPX8, GREB1, GRHL2, GRIA4, GRPEL2, GSKIP, GSTA4, GTF2A1, GTF3C4, GTPBP1, GULP1, GXYLT2, H2AZ2, HABP4, HBP1, HCCS, HERPUD2, HIC2, HIF1AN, HIGD1A, HIP1, HIPK1, HIPK2, HIPK3, HMBOX1,
HMGB1, HMGB2, HNRNPA1, HNRNPA3, HNRNPH1, HNRNPH3, HNRNPL, HNRNPU, HOXB3, HSBP1, HSPA9, HTATSF1, IFNGR1, IGF1R, IGF2BP1, IGFBP3, IGFBP4, IGFBP5, IGSF3, IL17RD, IL18BP, IL1RAP, IL6, ILF2, ING3,
INO80D, INPP5D, INSIG1, INTS14, IPO7, IPPK, IQGAP1, IRF4, IRS2, ISG20L2, ITFG1, IVNS1ABP, JAG1, JARID2, JAZF1, JMY, KAT6B, KBTBD11-OT1, KBTBD6, KCNAB1, KCTD12, KCTD20, KDM5A, KDM6A, KHNYN,
KHSRP, KIAA1191, KIAA1217, KIF11, KIF3A, KIF4A, KIF5C, KITLG, KLF3, KLF5, KLF6, KLHL24, KLHL8, KPNA4, KRT10, KTN1, KXD1, LAMP2, LANCL1, LARP1, LBHD1, LBR, LCLAT1, LCOR, LCORL,
LGI1, LIN28B, LIN7C, LIPA, LIPG, LMBR1, LMBRD2, LMLN, LMO4, LONRF2, LOXL2, LOXL3, LPGAT1, LRP6, LRRC14, LRRC40, LRRC58, LRRTM2, LRRTM3, LRRTM4, LSM8, LUC7L2, LURAP1L, LYPLA1, MACC1,
MACF1, MAFK, MAGEH1, MAGOHB, MAN1C1, MAP1A, MAP4K3, MAP4K4, MAPK1, MARCKS, MARCKSL1, MAT2B, MATCAP2, MATR3, MBNL1, MBNL2, MBTD1, MCL1, MCMBP, MDM2, MED13L, MEF2C, MEF2D, MESD, MEX3B,
MEX3C, MFAP3L, MFSD12, MIA2, MIB1, MID1, MIDEAS, MIDN, MIER3, MKLN1, MLEC, MMAB, MMD, MN1, MOB1B, MOB4, MOCS3, MPC1, MPP2, MRE11, MRPL49, MRPS10, MRPS25, MRPS27, MSL2,
MTCH1, MTCL2, MTDH, MTMR9, MTPN, MTREX, MYH9, MYO10, MYO9B, MYPOP, MYSM1, NAAA, NAB1, NABP1, NAMPT, NAP1L1, NBEA, NBN, NCKAP5, NDC1, NDRG3, NDUFA10, NDUFS1, NECTIN2, NEFL,
NEMP1, NET1, NFAT5, NFIX, NIBAN1, NIBAN2, NID1, NIPA1, NIPSNAP3A, NKAPD1, NKD1, NKX3-2, NLGN1, NLK, NME5, NMT1, NOAZFP, NOL8, NOTCH2, NR2F2, NR3C1, NR5A2, NRCAM, NT5DC3, NTN4,
NTRK2, NUAK2, NUDT21, NUP58, OAT, OGT, OPCML, ORC2, ORMDL1, OSBP, OSBPL3, OXR1, PABIR2, PAFAH1B1, PAFAH2, PALLD, PALM2AKAP2, PANK3, PARD6B, PATZ1, PBX1, PCNX4, PCSK9, PDCD6, PDCD6IP,
PDE4D, PDE8A, PDIA6, PDK4, PDPN, PDXDC1, PEF1, PEG10, PFN2, PGM2, PGM3, PGRMC2, PHAX, PHF6, PHLDA1, PI4K2B, PIK3C2A, PIKFYVE, PITPNB, PJA2, PLA2R1, PLEKHA3, PLIN3, PLP1, PLXNA2,
PM20D2, PNMA1, PNPLA3, PNPT1, PNRC2, POF1B, POGK, POGLUT2, POLR3F, POLR3G, POU2F1, POU3F2, PPM1B, PPP1CB, PPP1R12A, PPP1R13B, PPP1R14A, PPP1R15B, PPP1R3C, PPP2CA, PPP2R1A, PPP2R2A, PPP4R3B, PPP6R3, PRDM1,
PRELID3B, PRICKLE2, PRKAA1, PRKAR1A, PRKCA, PRKD3, PRLR, PRP4K, PRPF38B, PRR14L, PRRG1, PRRX1, PRTG, PSIP1, PSME3, PTAR1, PTCD3, PTDSS1, PTEN, PTGR3, PTGS2, PTPN11, PTPN21, PTPRG, PURB,
PXYLP1, QKI, RAB18, RAB23, RAB31, RAB33B, RAB5A, RAB8B, RAB9A, RAC1, RAD1, RAD23B, RAI2, RAP1GDS1, RAPH1, RASGEF1B, RASSF8, RB1, RBAK, RBM12, RBM20, RBM24, RBM26, RBM33, RBM8A,
RC3H2, RCOR1, RDX, REV3L, RFX7, RGMA, RGS4, RHOBTB1, RHOQ, RHOT1, RHOU, RIF1, RIPK1, RLIG1, RNF141, RNF146, RNF169, RNF19A, RNGTT, RNMT, RO60, ROCK1, ROCK2, RPL15, RPS6KA3,
RRP1B, RSL24D1, RSPH3, RTL6, RTP4, RUFY3, RYR2, SAMD8, SATB2, SCAMP1, SCARB2, SCD5, SDC2, SDCBP, SEC24A, SEC24D, SELENOT, SEMA3C, SENP1, SEPTIN11, SERBP1, SERF2, SERPINB9, SERPINI1, SESN2,
SESTD1, SET, SGCB, SGIP1, SGTB, SH3GL2, SH3GLB1, SH3PXD2A, SHE, SHROOM2, SHTN1, SIRT1, SIX4, SKIC3, SKIL, SLC11A2, SLC16A3, SLC1A1, SLC20A2, SLC23A2, SLC25A44, SLC25A46, SLC26A2, SLC30A1, SLC30A7,
SLC35D1, SLC35F1, SLC35F5, SLC38A1, SLC38A2, SLC7A11, SLC7A2, SLC7A5, SLC8A1, SLCO1A2, SLFN11, SMAD4, SMARCE1, SMCHD1, SMIM13, SNRPD1, SNTB2, SNX5, SOAT1, SOCS5, SON, SORT1, SOWAHC, SOX5, SPAG9,
SPARC, SPATA2L, SPCS3, SPIRE1, SPRY1, SPTBN1, SPTLC1, SPTSSA, SREK1IP1, SRPK1, SRPK2, SRSF1, SRSF2, SRSF4, SRSF5, SSH2, ST3GAL4, ST8SIA4, STIM2, STIMATE, STMP1, STRN3, STX6, SUCO, SUPT16H,
SUSD6, SUZ12, SVIL, SYDE1, SYN2, SYNCRIP, SYNM, SYPL1, TADA1, TAF11, TAOK1, TARDBP, TAX1BP1, TBCC, TBCEL, TBL1X, TCAF1, TCEAL9, TCERG1, TCF12, TCF4, TCIM, TCP11L2, TEAD1, TENT2,
TENT5A, TET1, TET3, TEX261, TFAP2C, TFRC, TGFBR1, TGOLN2, THAP1, THEM6, THOC2, TIMP2, TJP2, TMBIM6, TMED2, TMED5, TMED7, TMEM144, TMEM14A, TMEM161B, TMEM167A, TMEM185B, TMEM192, TMEM260, TMEM33,
TMEM41A, TMTC3, TMX3, TNFAIP8, TNFRSF21, TNKS2, TNPO1, TNRC6A, TNRC6B, TNRC6C, TOMM40L, TP53INP1, TPD52L2, TPI1, TPM1, TRAK1, TRIAP1, TRIB1, TRIM23, TRIM33, TRIM36, TRIP12, TRIP13, TRPS1, TSC22D2,
TSKU, TSPYL1, TTC14, TTC33, TTLL12, TTYH3, TUBB2B, TULP4, TXNL1, U2SURP, UBE2D3, UBE2G2, UBE2K, UBE2N, UBE2R2, UBE2W, UBE3C, UBE4A, UBQLN2, UBQLN4, UBXN7, UFM1, UGP2, USP14, USP22,
USP25, USP3, USP53, USP6NL, USP7, USP8, VAPB, VCAN, VCL, VEGFB, VGLL3, VGLL4, VHL, VPS13A, VPS37C, VPS41, VTI1A, WDFY3, WDR17, WDR26, WNK1, WNT5A, WSB2, WTAP, XIRP2,
XPO1, XPO7, YAF2, YAP1, YIPF4, YIPF6, YOD1, YTHDF3, YWHAE, YWHAZ, ZBTB10, ZBTB11, ZBTB18, ZBTB33, ZBTB34, ZBTB38, ZBTB41, ZBTB5, ZBTB7A, ZC3H12C, ZC3H15, ZCCHC14, ZCCHC24, ZDHHC17, ZDHHC2,
ZFAND5, ZFHX4, ZFP14, ZFP36L1, ZFP91, ZFYVE26, ZFYVE9, ZIC5, ZMIZ1, ZNF146, ZNF148, ZNF207, ZNF217, ZNF26, ZNF263, ZNF275, ZNF281, ZNF317, ZNF324, ZNF350, ZNF367, ZNF436, ZNF451, ZNF460, ZNF462,
ZNF518A, ZNF770, ZNF783, ZXDB
